Transcription factor: homeodomain
Caenorhabditis elegans, WormCat

Genes (97):
ceh-37 ceh-38 ceh-83 ceh-75 npax-1 vab-7 ttx-3 ceh-92 ceh-48 cog-1 ceh-51 ceh-60 ceh-49 ceh-33 ceh-82 ceh-23 ceh-54 ceh-43 ceh-22 ceh-58 ceh-27 ceh-76 ceh-91 ceh-100 pax-2
ceh-1 ceh-90 ceh-20 eyg-1 ceh-12 unc-4 lim-4 ceh-53 ceh-57 ceh-6 ceh-93 irx-1 ceh-13 ceh-28 ceh-89 egl-5 ceh-81 ceh-7 dsc-1 lim-6 ceh-19 mls-2 ceh-5 ceh-17 ceh-74
ceh-31 ceh-99 ceh-14 npax-4 ceh-88 nsy-7 ceh-40 alr-1 ttx-1 ceh-36 ceh-34 ceh-87 vab-15 pax-1 lim-7 pros-1 ceh-8 hmbx-1 ceh-84 zag-1 npax-3 mab-5 ceh-44 tab-1 ceh-45
ceh-18 ceh-30 dve-1 ceh-21 ceh-41 ceh-16 ceh-2 pax-3 lin-11 lin-39 ceh-62 ceh-86 pal-1 nob-1 ceh-10 ceh-63 php-3 duxl-1 pha-2 ceh-24 egl-38 ceh-9
